ALSTERPAULLONE
Homo sapiens, Probes & Drugs

Targets (62):
- RPS6KB1 (ribosomal protein S6 kinase B1): biochemical pActivity 5.4
- CDK8 (cyclin dependent kinase 8): biochemical pActivity 6.1
- CCNE1 (cyclin E1): biochemical pActivity 6.7
- CDK5R1 (cyclin dependent kinase 5 regulatory subunit 1): biochemical pActivity 7.4
- GSK3B (glycogen synthase kinase 3 beta): inhibitor; biochemical pActivity 8.4; cellular pActivity 8.4
- MAPK3 (mitogen-activated protein kinase 3): biochemical pActivity 6.16
- PASK (PAS domain containing serine/threonine kinase): biochemical pActivity 6.4
- MAPK1 (mitogen-activated protein kinase 1): biochemical pActivity 5.6
- MAP4K2 (mitogen-activated protein kinase kinase kinase kinase 2): biochemical pActivity 6.9
- MST1R (macrophage stimulating 1 receptor): biochemical pActivity 6.0
- CDK19 (cyclin dependent kinase 19): biochemical pActivity 5.0
- MINK1 (misshapen like kinase 1): biochemical pActivity 7.1
- CDK5 (cyclin dependent kinase 5): biochemical pActivity 7.4
- CCNB3 (cyclin B3): biochemical pActivity 7.46; cellular pActivity 7.46
- PFMRK: biochemical pActivity 4.29
- PHKG2 (phosphorylase kinase catalytic subunit gamma 2): biochemical pActivity 5.9
- FGFR1 (fibroblast growth factor receptor 1): biochemical pActivity 5.4
- CDK2 (cyclin dependent kinase 2): inhibitor; biochemical pActivity 7.66
- CDK9 (cyclin dependent kinase 9): biochemical pActivity 7.9
- CCNB2 (cyclin B2): biochemical pActivity 7.46; cellular pActivity 7.46
- REP: biochemical pActivity 5.82
- FLT4 (fms related receptor tyrosine kinase 4): biochemical pActivity 6.8
- CCNB1 (cyclin B1): biochemical pActivity 7.46; cellular pActivity 7.46
- CCNA1 (cyclin A1): biochemical pActivity 7.82
- CCNA2 (cyclin A2): biochemical pActivity 7.82
- PLK4 (polo like kinase 4): biochemical pActivity 6.8
- PIM1 (Pim-1 proto-oncogene, serine/threonine kinase): biochemical pActivity 5.6
- PAK4 (p21 (RAC1) activated kinase 4): biochemical pActivity 6.1
- CAMK2D (calcium/calmodulin dependent protein kinase II delta): biochemical pActivity 5.7
- BRSK1 (BR serine/threonine kinase 1): biochemical pActivity 6.8
- PKN2 (protein kinase N2): biochemical pActivity 6.1
- BLK (BLK proto-oncogene, Src family tyrosine kinase): biochemical pActivity 5.9
- ROCK1 (Rho associated coiled-coil containing protein kinase 1): biochemical pActivity 5.8
- LYN (LYN proto-oncogene, Src family tyrosine kinase): biochemical pActivity 6.3
- CCNE2 (cyclin E2): biochemical pActivity 6.7
- CDC7 (cell division cycle 7): biochemical pActivity 6.4
- SRC (SRC proto-oncogene, non-receptor tyrosine kinase): biochemical pActivity 6.4
- CDC42BPA (CDC42 binding protein kinase alpha): biochemical pActivity 6.7
- STK3 (serine/threonine kinase 3): biochemical pActivity 6.7
- TSSK2 (testis specific serine kinase 2): biochemical pActivity 6.0
- PRKCD (protein kinase C delta): biochemical pActivity 5.5
- GSK3A (glycogen synthase kinase 3 alpha): biochemical pActivity 8.35
- MAP4K5 (mitogen-activated protein kinase kinase kinase kinase 5): biochemical pActivity 7.1
- CSNK1G1 (casein kinase 1 gamma 1): biochemical pActivity 5.7
- LCK (LCK proto-oncogene, Src family tyrosine kinase): biochemical pActivity 6.33
- MAP3K20 (mitogen-activated protein kinase kinase kinase 20): biochemical pActivity 5.2
- CSNK2A1 (casein kinase 2 alpha 1): biochemical pActivity 6.4
- CSNK1G2 (casein kinase 1 gamma 2): biochemical pActivity 5.4
- MAP4K4 (mitogen-activated protein kinase kinase kinase kinase 4): biochemical pActivity 7.4
- ACVR1 (activin A receptor type 1): biochemical pActivity 7.2
- PDPK1 (3-phosphoinositide dependent protein kinase 1): biochemical pActivity 6.9
- ABL1 (ABL proto-oncogene 1, non-receptor tyrosine kinase): biochemical pActivity 5.8
- ROCK2 (Rho associated coiled-coil containing protein kinase 2): biochemical pActivity 5.7
- CSNK1D (casein kinase 1 delta): biochemical pActivity 5.1
- CSF1R (colony stimulating factor 1 receptor): biochemical pActivity 6.0
- IRAK1 (interleukin 1 receptor associated kinase 1): biochemical pActivity 6.1
- MARK2 (microtubule affinity regulating kinase 2): biochemical pActivity 6.4
- CHEK2 (checkpoint kinase 2): biochemical pActivity 7.7
- NIN (ninein): biochemical pActivity 6.96
- CDK1 (cyclin dependent kinase 1): inhibitor; biochemical pActivity 7.46; cellular pActivity 7.46
- IKBKB (inhibitor of nuclear factor kappa B kinase subunit beta): biochemical pActivity 5.7
- MARK3 (microtubule affinity regulating kinase 3): biochemical pActivity 6.2
